GTF2I (general transcription factor IIi)
Homo sapiens, ChEA3 tissue library, liver

Content: genes co-expressed with the factor in samples of this tissue

Co-expressed genes (300):
ZMYM4, MAP3K1, HNRNPU, KDM3B, ZNF605, PDPR, ANKIB1, CNOT1, WDFY3, FBXW8, ZNF608, SBF2, CREB1, RBM12B, ZNF629, USP49, QSER1, NSD3, ANKRD17, RNF169, PARP4, TAF1, DYRK2, ZNF137P, FAM168A,
ZNF845, SON, NUMA1, LMTK2, RAD50, BAZ1B, SCAF8, EDRF1, MFAP3, DYNC1LI2, ZNF417, PDPK1, LRRC37A4P, CSNK2A1, MGA, YLPM1, TRRAP, NSD1, CCDC14, ZNF525, ZNF623, TP53BP1, RALGAPB, BIRC6, SMURF1,
TASOR2, TTBK2, LRRC37A17P, CAND1, EXOC6B, ZNF772, USP34, RABGAP1, ZKSCAN2, TUT4, DDX6, TTF2, PPP6R3, CSNK1A1, ZDHHC20, ZNF154, DHX57, DMTF1, FBXW11, ATXN7L3B, CTTNBP2NL, PRDM4, SMARCA5, ZNF621, PPFIA1,
KDM5B, KDM4A, RAB11FIP2, ZKSCAN8, TRIP12, KMT2A, CSNK1G1, LNPEP, RIC1, LHX4, EPB41L4A, ZNF260, MIB1, CTD-2331H12.8, DOCK1, ZFC3H1, SPIN4, PARG, SPTBN1, OGT, DHX15, CDK6, TCF12, SP1, ZNF322,
TEAD1, NCBP3, MED13L, MATR3, CSDE1, CHD4, TMEM131, TET3, LRIG2, RANBP2, UBR5, HP1BP3, ANKFY1, ICE1, TNKS, RP11-488L18.4, ZFP62, PRR14L, KANSL1, RELCH, TOP2B, ZNF304, SETD2, INO80, ZNF664,
DDX17, MAP9, ZFP90, FGD6, GLS, TIAM2, PALB2, KATNIP, GPATCH2L, LRCH3, CEP295, ARFGEF1, NIPBL, TTN, YAP1, LINC01347, NF1, GOLGB1, CICP16, ZNF550, GCC2, SMAD5, STXBP5, KIF13B, ADAM10,
NR2C2, TRIM33, TAOK1, ASXL2, CLTC, OBI1, SMCHD1, UBXN7, TOPBP1, CAPRIN1, TPR, BLTP1, CTDSPL2, DIDO1, ZNF512, PIK3C3, APAF1, ROCK1, NBEA, CSPG4P10, GSK3B, RICTOR, APC, SMG1P6, PDS5A,
FUBP1, EP300, FAM13B, WASHC2C, USP9X, CDC14A, ZNF518A, UBE3A, BCLAF3, GIGYF2, DMXL2, CERS6, CBX5, GPATCH8, ZNF655, EMSY, CSPG4P11, KIF27, ZNF609, SP3, ZNF207, ITPRIPL2, PCGF3, EPG5, MSH6,
RIMKLB, U2SURP, RPS6KB1, SMARCAD1, ZBED5, SCN3A, TTC21B, DYNC1H1, MINDY2, KPNA6, RASAL2, MTMR3, BTBD3, CASP8AP2, PIKFYVE, CPSF6, CCDC93, KRIT1, KIAA0753, ZNF84, YEATS2, SF3B1, WRN, RC3H2, TASOR,
SLK, CEP192, ARK2N, DNAJC13, SCRN1, EIF4B, AKAP13, XPO1, RAB40A, ZNF532, ZNF146, PPP1R9A, KAT6B, BBX, TANC2, DICER1, CDK13, ZNF737, ZNF286A, POLR2B, SPECC1L, ZNF548, RP11-317B17.4, LRRC37BP1, PARGP1,
HERC2, BEND3P3, AGO2, TTC3, DHX9, STRN, CRAMP1, PAXIP1, PDPK2P, ZFAT, LATS1, PAK1, FOXJ3, GALNT7, NUP133, ZFR, ZNF813, ZNF445, ESYT2, CTD-2116N17.1, KLHL42, LCOR, TRMT44, DLG1, TET1,
UNC119B, ZNF217, HAPSTR1, ANKRD50, CEP170, TMF1, FAM53C, GTF3C4, PURB, EIF2S3, DNAJB14, INO80D, PTBP3, ZNF776, WAC, DMXL1, COG5, MARF1, TAB3, VPS13A, AC068279.3, ZNF765, TLK2, WASH5P, ZSCAN12
